# rRNA (cytosine-C5-)-methyltransferase activity

Organism: Bos taurus
Source: Gene Ontology annotations
Aspect: molecular function
Evidence codes: IBA biological aspect of ancestor; IEA electronic annotation

Catalysis of the transfer of a methyl group from S-adenosyl-L-methionine to cytosine to form 5-methylcytosine in small subunit ribosomal RNA.

Genes annotated directly (3):
- NSUN5 (NOP2/Sun RNA methyltransferase 5): enables, IEA
- NSUN4 (NOP2/Sun RNA methyltransferase 4): enables, IBA
- NOP2 (NOP2 nucleolar protein): enables, IBA; IEA

Identifier: GO:0009383
Parent terms: is a C-methyltransferase activity; is a rRNA (cytosine) methyltransferase activity
